protein storage
Mus musculus, Gene Ontology annotations

The accumulation and maintenance in cells of proteins. Protein reserves can be accumulated during early developmental stages for mobilization and utilization at later stages of development.

Identifier: GO:0140089
Parent terms: is a nutrient storage
Aspect: biological process
Evidence codes: IDA direct assay; IEA electronic annotation; IMP mutant phenotype; ISO sequence orthology

Genes annotated directly (5):
- Khdc3 (KH domain containing 3, subcortical maternal complex member): involved in, IDA PMID:37922900
- Nlrp5 (NLR family, pyrin domain containing 5): involved in, IDA PMID:37922900
- Padi6 (peptidyl arginine deiminase, type VI): involved in, IMP PMID:18599511; IDA PMID:37922900; IEA; ISO
- Ooep (oocyte expressed protein): involved in, IDA PMID:37922900
- Tle6 (transducin-like enhancer of split 6): involved in, IDA PMID:37922900; IEA; ISO
